CNQX
Homo sapiens, DSigDB

Evidence: PubChem bioassay activity

Targets (2):
- GBA1 (glucosylceramidase beta 1): Potency 22.3872 uM
- CYP1A2 (cytochrome P450 family 1 subfamily A member 2)
